# APUDoma

Organism: Homo sapiens
Source: Enrichr library Rare Diseases AutoRIF Gene Lists
Set type: genes associated with a disease
Resource: https://amp.pharm.mssm.edu/geneshot/

Genes (21):
MCC CEACAM5 GAN OAT BID MYC VIP MKI67 MEN1 BAD CDKN2A NODAL GPT CPZ TNF POMC CHGA GIP CA2 DAO SMS
